Gene set: CHEMBL:CHEMBL1708
Species: Homo sapiens
Database: Harmonizome dataset DGIdb Drug Targets 2026
Link: https://dgidb.org/results?searchType=drug&searchTerms=CHEMBL:CHEMBL1708
Set type: drug
Association: protein-drug associations by data aggregation and curation
Measurement: association by data aggregation

Genes (9):
THPO, MPHOSPH8, GLP1R, ATXN2, KCNH2, IDH1, TP53, EHMT2, CYP3A4
